Organism: Homo sapiens
Source: Harmonizome dataset Pathway Commons Protein-Protein Interactions
Set type: interacting protein
Association: protein-protein associations from low-throughput or high-throughput protein-protein interaction data
Measurement: association by data aggregation

Genes (21):
GLS2, TCEA2, ACAA2, CTNNB1, TAF1, TMEM65, GLS, GATA1, PLK4, TOMM40, UBE2D2, ARNT2, RTKN, NRF1, STAU1, CDK5RAP3, TRIM29, VAMP2, TXN, CNTN2, DTX1

Gene set: TAX1BP3
Tax1 (human T-cell leukemia virus type I) binding protein 3.  (NCBI Entrez Gene Database, 30851)
Link: http://www.ncbi.nlm.nih.gov/gene/30851
